Gene set: Growth delay due to insulin-like growth factor I resistance ORPHA:73273
Species: Homo sapiens
Database: Enrichr library Orphanet Augmented 2021
Set type: genes associated with a disease
Resource: http://www.orphadata.org/

Genes (101):
CELSR2 KIAA1549 KIF13A KCTD15 ASAP2 GLI3 ZNF462 ARHGEF10 BTBD3 EPN2 KDM5B ARHGAP32 AGAP1 SORT1 ACVR1B ERC1 CACNG4 ANKS1A AMOTL2 ZNF629 ENAH KIF1B WWC2 CDC42BPB DDR1
SH3PXD2B TJP1 PRRC2B DAB2IP DLG5 NEO1 ANKRD50 TUB TRPC1 SEMA3C OBSL1 IFT140 KDM3B MYH10 B4GALNT4 PTPRS APP MTCL2 DOCK1 FRAS1 ROBO1 TBC1D16 MPDZ NLGN2 BCL9
SH3BP4 NCKAP1 NUAK1 AFAP1 PBX1 WDFY3 ADGRB2 PCDHA12 LMTK2 ANTXR1 TANC2 DYNC2H1 ZCCHC14 LRP4 MTSS2 FNBP1L FAT4 PRTG TENM3 SVIL ARHGEF17 RAVER2 FARP1 CTBP2 PTPN13
ZNF609 CMTM4 CDON CC2D2A PCDHA11 ABCC5 ADGRL1 SERTAD4 NHS SLC4A3 EXOC6B PTK7 MTCL1 NF1 FIGN YAP1 MAGI3 LRP6 SDK1 ZNF618 ATP9A KIF3C CACHD1 NOTCH3 NBEA
IGF1R
